Restless legs syndrome susceptibility to 4
Homo sapiens, Enrichr library Rare Diseases GeneRIF Gene Lists

Set type: genes associated with a disease
Resource: https://www.ncbi.nlm.nih.gov/gene/about-generif

Genes (12):
- LRRK2 (leucine rich repeat kinase 2)
- DRD1 (dopamine receptor D1)
- DRD2 (dopamine receptor D2)
- PTPRD (protein tyrosine phosphatase receptor type D)
- SKOR1 (SKI family transcriptional corepressor 1)
- EIF4G1 (eukaryotic translation initiation factor 4 gamma 1)
- DRD4 (dopamine receptor D4)
- MAP2K5 (mitogen-activated protein kinase kinase 5)
- BTBD9 (BTB domain containing 9)
- NTS (neurotensin)
- MEIS1 (Meis homeobox 1)
- DRD3 (dopamine receptor D3)
